GO term: negative regulation of cell communication
Species: Gallus gallus
Database: Gene Ontology annotations
Description: Any process that decreases the frequency, rate or extent of cell communication. Cell communication is the process that mediates interactions between a cell and its surroundings. Encompasses interactions such as signaling or attachment between one cell and another cell, between a cell and an extracellular matrix, or between a cell and any other aspect of its environment.
Identifier: GO:0010648
Parent terms: is a regulation of cell communication; is a negative regulation of cellular process
Regulates: negatively regulates cell communication
Child terms with annotated genes: negative regulation of signal transduction (706); negative regulation of hormone secretion (25); negative regulation of synaptic transmission (9); negative regulation of transmission of nerve impulse (2); negative regulation of retrograde trans-synaptic signaling by neuropeptide (1)
Aspect: biological process
Further genes annotated only to more specific terms: 736
Evidence codes: IEA electronic annotation

Genes annotated directly (2):
- INHA (inhibin alpha subunit): involved in, IEA
- PTEN (phosphatase and tensin homolog): involved in, IEA
